Gene set: aplastic anemia
Species: Homo sapiens
Database: Harmonizome dataset DISEASES Curated Gene-Disease Association Evidence Scores
Description: An anemia that is characterized by a deficiency of red blood cells, white blood cells and platelets produced by bone marrow. (Human Disease Ontology, DOID_12449)
Set type: disease
Association: gene-disease associations by integrating evidence from manual literature curation
Measurement: association by literature curation

Genes (32):
ALAS2, BRCA2, BRIP1, CENPS, ERCC4, FANCA, FANCB, FANCC, FANCD2, FANCE, FANCF, FANCG, FANCI, FANCL, FANCM, HFE, PALB2, RAD51C, RPL11, RPL15, RPL26, RPL35A, RPL5, RPS10, RPS17,
RPS19, RPS24, RPS26, RPS29, RPS7, SLX4, STRA13
